Organism: Homo sapiens
Source: Harmonizome dataset GeneRIF Biological Term Annotations
Set type: biological term
Association: gene-biological term associations from literature-supported statements describing functions of genes
Measurement: association by literature curation

Genes (83):
ATXN1, NET1, NR3C1, ADRA2A, HTR2A, SLC9A9, NPSR1, DISC1, LIN7C, DRD3, PRTG, TRIM31, SLC1A3, MIR183, MTNR1A, MIR182, MC4R, CNR1, NTF3, HTR4, SLC6A4, TACR1, ADORA2A, BAIAP2, ASMT,
CLOCK, NTRK3, HTR1B, TPH2, CDH13, CNTNAP2, RCC1, MAOA, DDC, DCLK1, TPH1, PTGDS, DRD4, SNAP25, BDNF, GIT1, DRD5, FMR1, HTR1A, ADGRL3, GSK3B, DRD2, CES1, DBH, CHRNB3,
DRD1, ADRA2C, GNAL, FADS2, IL1RN, DIRAS2, MAOB, STS, KCNJ5, NGF, CHRNA6, CHRNA3, NLGN3, LIN7B, PPP1R1B, ADRA1B, FTO, GRIN2B, NSD1, COMT, DCDC2, MTHFR, SLC6A3, LIN7A, GRM7,
NOS1, SLC6A2, MIR96, PPP2R2C, CHRNA4, ZNF804A, NR3C2, PER2

Set: adhd
A behavior disorder originating in childhood in which the essential features are signs of developmentally inappropriate inattention, impulsivity, and hyperactivity. Although most individuals have symptoms of both inattention and hyperactivity-impulsivity, one or the other pattern may be predominant. The disorder is more frequent in males than females. Onset is in childhood. Symptoms often attenuate during late adolescence although a minority experience the full complement of symptoms into mid-adulthood. (From DSM-IV) (Experimental Factor Ontology, EFO_0003888)
